Set: PMC4841025 F5
Species: Homo sapiens
Database: Enrichr library PFOCR Pathways 2023
Study: PMC4841025
Set type: genes read from a pathway figure of a published paper
Resource: https://pfocr.wikipathways.org/

Genes (18):
- CBL (Cbl proto-oncogene)
- CCK (cholecystokinin)
- CRB2 (crumbs cell polarity complex component 2)
- CRK (CRK proto-oncogene, adaptor protein)
- FAS (Fas cell surface death receptor)
- FASN (fatty acid synthase)
- FBP2 (fructose-bisphosphatase 2)
- GCK (glucokinase)
- PCK1 (phosphoenolpyruvate carboxykinase 1)
- PRKACA (protein kinase cAMP-activated catalytic subunit alpha)
- PTPRF (protein tyrosine phosphatase receptor type F)
- PTPRT (protein tyrosine phosphatase receptor type T)
- PYGB (glycogen phosphorylase B)
- RHOG (ras homolog family member G)
- SOCS3 (suppressor of cytokine signaling 3)
- SOST (sclerostin)
- TRIP10 (thyroid hormone receptor interactor 10)
- TSC2 (TSC complex subunit 2)
